# Fetal Development-L2-Intestine-ENS Neurons

Organism: Homo sapiens
Source: Enrichr library Azimuth 2023
Set type: marker genes of a cell type
Resource: https://azimuth.hubmapconsortium.org/

Genes (9):
- EML5 (EMAP like 5)
- FAM163A (family with sequence similarity 163 member A)
- IQCJ-SCHIP1 (IQCJ-SCHIP1 readthrough)
- AUTS2 (activator of transcription and developmental regulator AUTS2)
- KCND2 (potassium voltage-gated channel subfamily D member 2)
- PHOX2B (paired like homeobox 2B)
- NALF1 (NALCN channel auxiliary factor 1)
- DPP6 (dipeptidyl peptidase like 6)
- RP11-348J24.2
